microRNA set: regulation of angiogenesis
Species: Homo sapiens
Database: miEAA, miRPathDB GO Biological process mature

microRNAs (50):
hsa-miR-106a-5p, hsa-miR-107, hsa-miR-124-3p, hsa-miR-125a-5p, hsa-miR-125b-5p, hsa-miR-126-3p, hsa-miR-133b, hsa-miR-138-5p, hsa-miR-140-5p, hsa-miR-145-5p, hsa-miR-146a-5p, hsa-miR-148a-3p, hsa-miR-152-3p, hsa-miR-155-5p, hsa-miR-17-3p, hsa-miR-181a-5p, hsa-miR-199a-3p, hsa-miR-199a-5p, hsa-miR-200a-3p, hsa-miR-200b-3p, hsa-miR-200c-3p, hsa-miR-203a-3p, hsa-miR-204-5p, hsa-miR-21-5p, hsa-miR-218-5p,
hsa-miR-22-3p, hsa-miR-221-3p, hsa-miR-223-3p, hsa-miR-26a-5p, hsa-miR-27a-3p, hsa-miR-296-5p, hsa-miR-29a-3p, hsa-miR-29b-3p, hsa-miR-29c-3p, hsa-miR-302b-5p, hsa-miR-302d-5p, hsa-miR-30a-3p, hsa-miR-326, hsa-miR-335-5p, hsa-miR-34a-5p, hsa-miR-429, hsa-miR-4418, hsa-miR-4667-5p, hsa-miR-4700-5p, hsa-miR-509-3-5p, hsa-miR-509-5p, hsa-miR-7-1-3p, hsa-miR-8089, hsa-miR-892b, hsa-miR-9-5p
